Organism: Drosophila melanogaster
Source: Gene Ontology annotations
Aspect: molecular function
Evidence codes: ISM sequence model

Genes annotated directly (8):
- tRNA:Trp-CCA-1-1 (transfer RNA:Tryptophan-CCA 1-1): enables, ISM PMID:26673694
- tRNA:Trp-CCA-2-4 (transfer RNA:Tryptophan-CCA 2-4): enables, ISM PMID:26673694
- tRNA:Trp-CCA-2-3 (transfer RNA:Tryptophan-CCA 2-3): enables, ISM PMID:26673694
- tRNA:Trp-CCA-2-5 (transfer RNA:Tryptophan-CCA 2-5): enables, ISM PMID:26673694
- tRNA:Trp-CCA-2-1 (transfer RNA:Tryptophan-CCA 2-1): enables, ISM PMID:26673694
- tRNA:Trp-CCA-2-6 (transfer RNA:Tryptophan-CCA 2-6): enables, ISM PMID:26673694
- tRNA:Trp-CCA-2-2 (transfer RNA:Tryptophan-CCA 2-2): enables, ISM PMID:26673694
- tRNA:Trp-CCA-1-2 (transfer RNA:Tryptophan-CCA 1-2): enables, ISM PMID:26673694

GO term: UGG codon-amino acid adaptor activity
A triplet codon-amino acid adaptor activity that recognizes a UGG codon.
Identifier: GO:0033416
Synonyms: TGG codon-amino acid adaptor activity
Parent terms: is a triplet codon-amino acid adaptor activity
